# dolichyl-phosphate beta-glucosyltransferase activity

Organism: Xenopus tropicalis
Source: Gene Ontology annotations
Aspect: molecular function
Evidence codes: IBA biological aspect of ancestor; IEA electronic annotation

Catalysis of the reaction: UDP-glucose + dolichyl phosphate = UDP + dolichyl beta-D-glucosyl phosphate.

Genes annotated directly (1):
- alg5 (ALG5, dolichyl-phosphate beta-glucosyltransferase): enables, IEA; IBA

Identifier: GO:0004581
Parent terms: is a UDP-glucosyltransferase activity
